PMC6547541-13059 2019 1713 MOESM2 ESM.xlsx-Clo DN-Unnamed 34
Homo sapiens, Enrichr library Rummagene signatures

Study: PMC6547541
Set type: gene sets mined from supplementary tables of open-access papers
Resource: https://rummagene.com/

Labelled down (86):
- DENND2B (DENN domain containing 2B)
- FYRD1 (FYRN and FYRC domains INO80 complex interactor 1)
- GANAB (glucosidase II alpha subunit)
- HM13 (histocompatibility minor 13)
- IRAK1 (interleukin 1 receptor associated kinase 1)
- IREB2 (iron responsive element binding protein 2)
- ITPKA (inositol-trisphosphate 3-kinase A)
- KBTBD12 (kelch repeat and BTB domain containing 12)
- KDM2A (lysine demethylase 2A)
- KHSRP (KH-type splicing regulatory protein)
- LANCL2 (LanC like glutathione S-transferase 2)
- MED25 (mediator complex subunit 25)
- MEN1 (menin 1)
- MGLL (monoglyceride lipase)
- MIDN (midnolin)
- MLLT1 (MLLT1 super elongation complex subunit)
- MLXIP (MLX interacting protein)
- MPV17L (MPV17 mitochondrial inner membrane protein like)
- MYBBP1A (MYB binding protein 1a)
- NADK (NAD kinase)
- NDST1 (N-deacetylase and N-sulfotransferase 1)
- NEK3 (NIMA related kinase 3)
- NME1-NME2 (NME1-NME2 readthrough)
- NME2 (NME/NM23 nucleoside diphosphate kinase 2)
- NME2P1 (NME2 pseudogene 1)
- NOM1 (nucleolar protein with MIF4G domain 1)
- NOP14 (NOP14 nucleolar protein)
- NUP85 (nucleoporin 85)
- OPLAH (5-oxoprolinase, ATP-hydrolysing)
- PBX1 (PBX homeobox 1)
- PDSS2 (decaprenyl diphosphate synthase subunit 2)
- PGAP3 (post-GPI attachment to proteins phospholipase 3)
- PIP5K1C (phosphatidylinositol-4-phosphate 5-kinase type 1 gamma)
- POLD1 (DNA polymerase delta 1, catalytic subunit)
- POLR2A (RNA polymerase II subunit A)
- PRKDC (protein kinase, DNA-activated, catalytic subunit)
- PTK2B (protein tyrosine kinase 2 beta)
- RAPGEF1 (Rap guanine nucleotide exchange factor 1)
- RB1CC1 (RB1 inducible coiled-coil 1)
- RBPJ (recombination signal binding protein for immunoglobulin kappa J region)
- RPS2 (ribosomal protein S2)
- RPS6KA4 (ribosomal protein S6 kinase A4)
- RPS6KB2 (ribosomal protein S6 kinase B2)
- RPUSD1 (RNA pseudouridine synthase domain containing 1)
- SCRIB (scribble planar cell polarity protein)
- SEC24B (SEC24 homolog B, COPII component)
- SEMA4B (semaphorin 4B)
- SEMA4G (semaphorin 4G)
- SETMAR (SET and mariner transposase domain methyltransferase)
- SH3BP5L (SH3 binding domain protein 5 like)
- SHKBP1 (SH3KBP1 binding protein 1)
- SLC25A16 (solute carrier family 25 member 16)
- SLC25A30 (solute carrier family 25 member 30)
- SLC39A7 (solute carrier family 39 member 7)
- SNRNP70 (small nuclear ribonucleoprotein U1 subunit 70)
- SNRPA (small nuclear ribonucleoprotein polypeptide A)
- SPAG9 (sperm associated antigen 9)
- SPRED2 (sprouty related EVH1 domain containing 2)
- SPRY1 (sprouty RTK signaling antagonist 1)
- SRCAP (Snf2 related CREBBP activator protein)
- STIM1 (stromal interaction molecule 1)
- SULT1A1 (sulfotransferase family 1A member 1)
- SULT1A2 (sulfotransferase family 1A member 2)
- SULT1A3 (sulfotransferase family 1A member 3)
- SULT1A4 (sulfotransferase family 1A member 4)
- SYVN1 (synoviolin 1)
- TAF8 (TATA-box binding protein associated factor 8)
- TBC1D13 (TBC1 domain family member 13)
- TCF19 (transcription factor 19)
- TICAM1 (TIR domain containing adaptor molecule 1)
- TOMM40 (translocase of outer mitochondrial membrane 40)
- TOMM40L (translocase of outer mitochondrial membrane 40 like)
- TP53INP1 (tumor protein p53 inducible nuclear protein 1)
- TRABD (TraB domain containing)
- TRIB2 (tribbles pseudokinase 2)
- TRIM62 (tripartite motif containing 62)
- TRIM8 (tripartite motif containing 8)
- TTLL5 (tubulin tyrosine ligase like 5)
- TXNRD2 (thioredoxin reductase 2)
- U2AF2 (U2 small nuclear RNA auxiliary factor 2)
- ZBTB16 (zinc finger and BTB domain containing 16)
- ZFHX3 (zinc finger homeobox 3)
- ZNF213 (zinc finger protein 213)
- ZNF664 (zinc finger protein 664)
- ZNF710 (zinc finger protein 710)
- ZNF768 (zinc finger protein 768)
